Gene list: chromosome condensation (GO:0030261)
Species: Caenorhabditis elegans
Database: WormEnrichr library Coexpression Predicted GO Biological Process 2018
Set type: genes predicted for the term from their co-expression with genes already linked to it

Genes (103):
- ama-1 (DNA-directed RNA polymerase II subunit RPB1)
- ani-1 (Anillin-like protein 1)
- apc-17 (Anaphase-promoting complex subunit 1)
- apr-1 (Adenomatous polyposis coli protein;Adenomatous polyposis coli protein-related protein 1)
- arid-1 (AT-rich interactive domain-containing protein arid-1)
- aspm-1 (Calponin-homology (CH) domain-containing protein)
- athp-2 (Bromodomain adjacent to zinc finger domain protein 1A)
- atm-1 (Serine/threonine-protein kinase ATM)
- bmk-1 (Kinesin-like protein)
- bub-3 (Mitotic checkpoint protein bub-3)
- capg-1 (Condensin complex subunit capg-1)
- ccar-1 (DBC1/CARP1 catalytically inactive NUDIX hydrolase domain-containing protein;SAP domain-containing ribonucleoprotein)
- cdt-1 (CDT1 Geminin-binding domain-containing protein)
- ced-9 (Apoptosis regulator ced-9)
- ctf-4 (WDHD1/CFT4 second beta-propeller domain-containing protein)
- ctr-9 (RNA polymerase-associated protein CTR9)
- cyk-4 (Rac GTPase-activating protein 1)
- dpy-26 (Condensin complex subunit dpy-26)
- dpy-28 (Condensin complex subunit 1)
- dscc-1 (Sister chromatid cohesion protein DCC1)
- dsh-2 (DiSHevelled related)
- efl-1 (E2F/DP family winged-helix DNA-binding domain-containing protein)
- emb-5 (Suppressor of Ty 6 homolog)
- ergo-1 (Piwi domain-containing protein;Piwi-like protein ergo-1)
- evl-14 (Cnd1 domain-containing protein)
- fcd-2 (FANCD2)
- gon-4 (GON-4-like protein)
- hcf-1 (Host cell factor homolog hcf-1)
- hcp-1 (HoloCentric chromosome binding Protein)
- hcp-2 (HoloCentric chromosome binding Protein)
- hcp-4 (HoloCentric chromosome binding Protein)
- hcp-6 (Condensin-2 complex subunit hcp-6)
- hel-1 (Spliceosome RNA helicase DDX39B homolog)
- him-1 (Structural maintenance of chromosomes protein 1)
- hsr-9 (Protein hsr-9)
- icp-1 (Inner centromere protein ARK-binding domain-containing protein)
- isw-1 (Chromatin-remodeling complex ATPase chain isw-1)
- jmjd-2 (Lysine-specific demethylase 4)
- kle-2 (Condensin-2 complex subunit kle-2)
- lem-4 (Ankyrin repeat and LEM domain-containing protein 2 homolog)
- let-418 (Protein let-418)
- lex-1 (Tat-binding homolog 7)
- lin-13 (Zinc finger protein lin-13)
- lin-35 (Retinoblastoma-like protein homolog lin-35)
- lin-54 (CRC domain-containing protein;Protein lin-54)
- lin-65 (ML domain-containing protein;RING-type domain-containing protein;uncharacterized protein)
- mcd-1 (Modifier of cell death)
- mcm-10 (Protein MCM10 homolog)
- mcm-4 (DNA replication licensing factor mcm-4)
- mcm-7 (DNA replication licensing factor MCM7)
- mel-28 (Protein mel-28)
- mes-4 (Histone-lysine N-methyltransferase mes-4)
- nasp-2 (Tetratricopeptide SHNi-TPR domain-containing protein)
- npp-10 (Nuclear pore complex protein Nup98)
- npp-21 (TPR_MLP1_2 domain-containing protein)
- npp-3 (Nuclear Pore complex Protein)
- npp-8 (Nucleoporin Nup133/Nup155-like C-terminal domain-containing protein;Nucleoporin Nup133/Nup155-like N-terminal domain-containing protein;Nucleoporin_N domain-containing protein)
- pbrm-1 (Bromo domain-containing protein;HMG box domain-containing protein)
- pfs-2 (pre-mRNA 3' end processing protein pfs-2)
- phf-10 (PHD finger protein 10;PHD-type domain-containing protein)
- pig-1 (Maternal embryonic leucine zipper kinase)
- plk-1 (Serine/threonine-protein kinase plk-1)
- pola-1 (DNA polymerase)
- pold-1 (DNA polymerase delta catalytic subunit)
- pole-1 (DNA polymerase epsilon catalytic subunit)
- pqe-1 (Putative RNA exonuclease pqe-1)
- pri-1 (DNA primase small subunit)
- prp-8 (Pre-mRNA-splicing factor 8 homolog)
- rha-1 (ATP-dependent RNA helicase A;RNA helicase)
- rnr-1 (Ribonucleoside-diphosphate reductase large subunit)
- rsa-2 (Regulator of spindle assembly protein 2)
- scc-1 (Sister chromatid cohesion protein 1)
- scc-3 (Cohesin subunit scc-3)
- sdc-1 (C2H2-type domain-containing protein;Zinc finger protein sdc-1)
- set-2 (Histone-lysine N-methyltransferase set-2)
- sftb-1 (Splicing factor 3B subunit 1 domain-containing protein)
- sin-3 (Paired amphipathic helix protein sin-3)
- skp-1 (mammalian SKIP (Ski interacting protein) homolog)
- smc-4 (Structural maintenance of chromosomes protein 4)
- smgl-2 (ATP-dependent RNA helicase DHX34)
- snrp-200 (U5 small nuclear ribonucleoprotein 200 kDa helicase)
- spdl-1 (Spindly-like protein spdl-1)
- spt-16 (FACT complex subunit spt-16)
- spt-5 (Transcription elongation factor SPT5)
- sur-2 (Mediator of RNA polymerase II transcription subunit 23)
- swsn-1 (SANT domain-containing protein;SWI/SNF complex subunit SMARCC2;SWIRM-assoc_1 domain-containing protein)
- swsn-2.2 (SWI/SNF chromatin-remodeling accessory subunit 2)
- T19H12.2 (Acidic leucine-rich nuclear phosphoprotein 32-related protein 2)
- taf-1 (Bromo domain-containing protein;Transcription initiation factor TFIID subunit 1)
- tam-1 (RING-type domain-containing protein)
- tba-1 (Tubulin alpha chain)
- tim-1 (Protein timeless homolog)
- tlk-1 (Protein kinase domain-containing protein;Serine/threonine-protein kinase tousled-like 1)
- top-2 (DNA topoisomerase 2 top-2)
- trr-1 (Transcription-associated protein 1)
- ubr-5 (E3 ubiquitin-protein ligase UBR5)
- ulp-2 (Ubiquitin-like protease 2;Ubiquitin-like protease family profile domain-containing protein)
- unc-71 (Disintegrin and metalloproteinase domain-containing protein unc-71)
- wapl-1 (WAPL domain-containing protein;Wings apart-like protein homolog 1)
- wnk-1 (Serine/threonine-protein kinase WNK)
- xpo-1 (Exportin-1 C-terminal domain-containing protein;Importin N-terminal domain-containing protein)
- zen-4 (Kinesin-like protein)
- zyg-12 (Zygote defective protein 12)
